protein-arginine omega-N monomethyltransferase activity (GO:0035241)
Mus musculus, miEAA, GO Annotations indirect mature

microRNAs (4):
mmu-miR-1b-5p, mmu-miR-362-3p, mmu-miR-760-5p, mmu-miR-329-3p
